microRNA set: sulfonylurea receptor activity (GO:0008281)
Species: Mus musculus
Database: miEAA, GO Annotations indirect mature

microRNAs (27):
- mmu-miR-339-5p
- mmu-miR-297b-5p
- mmu-miR-297c-5p
- mmu-miR-466k
- mmu-miR-298-5p
- mmu-miR-194-5p
- mmu-miR-136-5p
- mmu-miR-1954
- mmu-miR-297a-5p
- mmu-miR-466l-5p
- mmu-miR-876-5p
- mmu-miR-466p-5p
- mmu-miR-466e-5p
- mmu-miR-292a-5p
- mmu-miR-883b-3p
- mmu-miR-290a-5p
- mmu-miR-1187
- mmu-miR-190a-5p
- mmu-miR-466a-5p
- mmu-miR-511-3p
- mmu-miR-709
- mmu-miR-363-5p
- mmu-miR-883a-3p
- mmu-miR-466d-5p
- mmu-miR-706
- mmu-miR-466i-5p
- mmu-miR-1198-5p
